Organism: Macaca mulatta
Source: Gene Ontology annotations
Aspect: molecular function
Evidence codes: IBA biological aspect of ancestor; IEA electronic annotation

Genes annotated directly (1):
- HMCES (5-hydroxymethylcytosine binding, ES cell specific): enables, IBA; IEA

GO term: protein-DNA covalent cross-linking activity
Catalysis of the cross-link between a protein and a DNA abasic site, forming a thiazolidine linkage between a DNA ring-opened abasic site and the alpha-amino and sulfhydryl substituents of cysteine residue of the protein.
Identifier: GO:0160129
Parent terms: is a lyase activity
